# MP_DECREASED_THYMUS_WEIGHT

Organism: Mus musculus
Source: MSigDB 2026.2.Mm, Mammalian Phenotype Ontology

reduction in the average weight of the primary lymphoid organ that is required for maturation of T cells

Members (35):
Cyp1a1, Col10a1, Dnajc11, Rassf2, Esr1, Bag3, Bad, Atr, Ttc7, Kat6a, Braf, Slc25a46, Wipf1, Whrn, Eef1a2, Lig4, Aff1, Wwox, Rps27l, Dad1, Ppp3cb, Il7, Tnfsf11, Zfp521, Cxcr2,
Hr, Tmem248, Cyp11b1, Pfdn1, Dclre1c, Tsc22d3, Mdm2, Rorc, Phc1, Jak3

Exact source: MP:0004956
